Transcription factor: En1 (engrailed 1)
Species: Mus musculus
Database: DoRothEA, low-confidence levels D and E
Confidence scale: A (highest, curated) to E (lowest, predicted from motifs or co-expression)

Confidence E, negative mode of regulation (1):
Utrn

Confidence E, positive mode of regulation (479):
Dpp6, Krtap4-7, Dpp8, Mpped2, Abca7, Rictor, Malt1, Tgm3, Gas7, Hivep3, Lrrc4b, Sec14l1, Arhgap24, Hmgn1, Dlx6, Szt2, Crispld1, 1110004F10Rik, Gsk3b, Gngt1, Vps13a, Sostdc1, Ifna15, Dtd1, Try5,
Eomes, Krt23, Pth, Ift172, BC005537, Catip, Dsg1c, Ncapg2, Ambra1, Trdmt1, Or52a5, Map1s, Or52a5b, Rtbdn, Vgll4, Cyp3a25, Gjd4, Ifna1, Clasp1, Hoxc11, Pip5k1b, Prss1, Ifna11, Pth2, Cemip2,
Spaca7, Atp6v0a4, Dmd, Msl1, Dexi, Or52w1, Slc35d1, Six6, Csn3, Nmrk1, Ldah, Cep350, Tubgcp4, Cma1, C1ql1, Mysm1, Insc, Pank1, Golm1, Hepacam, Pik3c3, Aldh1a2, Ilf3, Tcp1, Bcas3,
Ms4a6b, Lonrf1, Wdr35, Shcbp1, Grap2, Dthd1, Cyp3a44, Laptm4a, Ssxb8, Dele1, Tecta, Arhgap18, Apba2, Ssxb13, Nagpa, Hmmr, Spmip9, Fbxo25, Piwil2, Six1, Chrd, Nkapd1, Dsg1a, Ttc3, Arid4b,
Psme3, Ovch2, Pcdh15, Ranbp9, Mllt6, Ms4a6c, Kl, Kcnj13, Arhgef18, Cyp3a41b, Vma22, Or2h1, Med8, Ifna13, Enam, Meox1, Herc4, Tmem161a, Agpat4, Hspa9, Brinp2, Nfxl1, Lrch4, Ywhaq, Samhd1,
Slc17a1, Gstk1, Hfe, Yif1b, Or13a1, Zic5, Ptpn13, Prpf4b, Krt25, Stat1, Ifna6, Slc17a2, Csn1s1, Katnal2, Isca1, Or2h2c, Stat2, Csnk1g1, Eif4g3, Smtnl2, Kcna1, Copa, Lmbrd2, Msh6, Atp9b,
Akt2, Prpf8, Gpbp1, Nudt7, Fhod3, Sptlc2, Ssxb2, Usp1, Irx2, Snd1, Slfn4, Nkain4, Dcaf11, Arl4a, Or2l5, Wdr25, Ssxb5, Grk6, Myh3, Krtap8-1, Usp9y, Hoxa10, Tpd52, Map3k8, Ifna5,
Miga2, Reg3b, Lca5l, Fas, Mrpl51, Abtb3, Tmem69, Pde4c, Hoxc13, Gng8, Allc, Cngb3, Asb8, Sri, Umod, Rps27a, H3c8, Zmynd11, Try4, Dsg1b, Pias4, Fat4, Slfn2, Lgals1, Tlr4,
Tmem91, Traf3ip2, Chrnb1, Armcx1, Frmpd3, Ssxb3, Ifna2, Myh9, Tnnc1, Plaa, Gh, Vwa3a, Rsad2, Popdc3, Apol6, Selenoo, Slc35f4, Vps39, Klf14, Add1, Nrl, Aadacl2, Arl16, Pnpo, Slc24a5,
Adh1, Try10, Foxd1, Pnrc1, Or2h1b, Tmprss15, Hoxc10, Zfp644, Stil, Cdk8, Gab1, Nucb2, AK157302, Emx2, Calm1, Dnttip2, Mt4, Vps8, Fbxl7, Klhl30, Prss2, Foxp2, Mgrn1, Sphk1, Sox3,
Ltbp1, Cep76, Coq10b, Rnf133, Ryr1, Hspbap1, Magee1, Tbc1d4, Rerg, Clk3, Hoxc9, Or10h28, Bltp1, Cryl1, Ca14, Myog, Prg4, Psors1c2, Tmem256, Mdga1, Gpr143, Otor, Mapk8, Hmga1, Cylc1,
Guf1, Ifna14, Lrrc23, Hipk3, Colq, Atp6v0a1, Mettl17, Cyp3a13, Recql, Stim2, Bloc1s5, Syt14, Mfap3l, Inhba, Akap9, Prdm10, Hmga1b, Gcdh, Gabra4, Slc38a1, Cyp3a11, Dnah6, Slc7a7, Suclg2, Cfap65,
Elmo1, Scn4b, Spata31d1b, Pdzd2, Or2h2b, 1110065P20Rik, Ubr3, Frmd4a, Wnt11, Larp1, Upf1, Ifna9, Scimp, Crebrf, Ankrd28, Rex1bd, Oscp1, Aqp9, Calcoco1, Dcp1a, Zfp382, Vti1a, Kif5b, Cyb5b, Mybpc1,
Gabrg1, Cyp3a16, Trim31, Htra4, Tle3, Zfp655, Hmx3, L3mbtl4, Pfdn4, Stambp, Rnf150, Nfatc4, Clstn3, Hoxc8, Sgms2, Rab3gap1, Ssxa1, Ifna4, Cnga3, H2bc14, Serpini2, Mllt3, Slc7a8, Apip, Hoxa6,
Tbc1d10a, Cpeb4, Reg3a, Scn8a, Gramd1c, Hdhd2, Dicer1, Kdm4c, Ssxb6, Cxcl14, Hoxd4, Slc5a12, Tal1, Bcat1, Reg3g, Pepd, Cct8, Zfp280d, Etfa, Spata31d1c, Ms4a6d, Caps2, Hoxd9, Trp53bp1, Anapc4,
Tesk2, Lrrc2, Tsga13, Ssxb1, B9d2, Lmo2, Sec31a, Psmb1, Vwc2, Aoah, Krt80, Aldh1b1, Dhrs7c, H3c15, Mylpf, Pik3c2a, Marcks, Reg3d, Picalm, Npm2, Garin5b, Nxt2, Rims1, Tbc1d20, Elp1,
Plaat3, Spata31d1a, Fam174c, Prss3, Mycbp2, Cd248, Casq2, Fabp3, Slc17a6, Pde4d, Gip, Limk2, Ifna12, Cyp3a57, Slfn1, Avp, Dhx35, App, Tnnc2, Eml6, BC031181, Fzd2, Acsl1, Ssxb9, Tox2,
Ifna7, Or9q2, 5730409E04Rik, Ston2, Nav1, Stk35, Kif6, Dkk2, Rps6kb1, Cldn2, Parp2, Ankle2, Nrg1, Rftn1, Pdha2, Slc18a1, Col28a1, Chd1, Tnrc6c, Ifna16, Lmx1b, Ssxb10, Or2j3, Uty, Slc25a19,
Hoxc6, Golt1b, Esrrb, Cyp3a41a, Ifnab, Cyp3a59, Cdhr1, Dpp4, Hsd3b7, Prkg1, Fcamr, Ncapd2, Adam30, Mcm9, Uhmk1, Zfp78, Cdsn, Dand5, Mrrf, Acsf3, Arfgef3, Syne1, Slfn3, Neu1, Or13c3,
Gdi2, Osr2, Vps54, Spata31d1d
